microRNA set: amyloid-beta complex (GO:0106003)
Species: Rattus norvegicus
Database: miEAA, GO Annotations indirect mature

microRNAs (1):
rno-miR-195-5p
